Organism: Homo sapiens
Source: Harmonizome dataset DisGeNET Gene-Disease Associations
Set type: disease
Association: gene-disease associations curated from genetic association studies
Measurement: genetic association by data aggregation from genome-wide association and other genetic association studies

Genes (103):
ABCA1, ABCC1, ALDH3A2, APTX, ATM, ATP7A, BSCL2, BUD31, CACNB4, CCL2, CNTF, CNTNAP1, COQ8A, CSF1, DBH, DCTN2, DNAJB2, DST, EGR2, FBLN5, FGF14, FIG4, FXN, GAN, GARS1,
GART, GDAP1, GJB1, GOT2, HINT1, HK1, HSP90AA1, HSPB1, HSPB2, HSPB3, HSPB8, ICOS, IGFALS, IGHMBP2, INF2, ITPR1, KARS1, KCNA1, KCNC3, KIF1B, KIF5A, L1CAM, LITAF, LMNA, LPAR1,
LRIG3, MAD2L1BP, MFN2, MPZ, MRE11, MTM1, MTMR2, MTTP, MYO1A, NDRG1, NGF, NIPA1, NTF3, NTNG1, NTRK1, PEX7, PHYH, PLP1, PMP22, PNPLA6, PRKCG, PRX, PXMP2, RFC1, RNMT,
SACS, SBF2, SCN9A, SH3TC2, SIL1, SLC1A3, SLC5A7, SLIT3, SOD1, SOX10, SPART, SPAST, SPG11, SPG21, SPG7, SPTBN2, SPTLC1, SRI, TDP1, TRPV4, TTBK2, TTPA, TTR, TWNK, WARS1,
WASHC5, ZFYVE26, ZFYVE27

Gene set: Inherited Neuropathies
Link: https://www.disgenet.org/browser/0/1/0/C0598589
